Disease: Charcot-Marie-Tooth disease type 1A
Species: Caenorhabditis elegans
Database: Alliance of Genome Resources disease annotations
Description: A Charcot-Marie-Tooth disease type 1 that has material basis in duplication of, or mutation in, the gene encoding peripheral myelin protein-22 (PMP22).
Identifier: DOID:0110148
Synonyms: Charcot-Marie-Tooth disease, autosomal dominant, with focally folded myelin sheaths, type 1A; Charcot-Marie-Tooth disease, demyelinating, type 1A; Charcot-Marie-Tooth disease, type 1A, with focally folded myelin sheaths; Charcot Marie Tooth disease, type IA; Charcot Marie Tooth neuropathy, type 1A; CMT1A
Parent terms: is a Charcot-Marie-Tooth disease type 1; is a autosomal dominant disease
Evidence codes: IEA electronic annotation

Associated genes (1):
- clc-5 (Clc-like protein 5): implicated via orthology, IEA based on Pmp22 (Mmu)
